negative regulation of autophagosome assembly (GO:1902902)
Mus musculus, miEAA, GO Annotations indirect mature

microRNAs (6):
mmu-miR-340-5p, mmu-let-7b-5p, mmu-miR-205-5p, mmu-miR-421-5p, mmu-miR-30e-5p, mmu-miR-142a-5p
